# TINORIDINE

Organism: Homo sapiens
Source: Probes & Drugs

Targets (9):
- MEN1 (menin 1): biochemical pActivity 4.5
- MAPT (microtubule associated protein tau): biochemical pActivity 4.85
- PTGS2 (prostaglandin-endoperoxide synthase 2): inhibitor
- PTGS1 (prostaglandin-endoperoxide synthase 1): inhibitor
- LMNA (lamin A/C): biochemical pActivity 4.95
- KMT2A (lysine methyltransferase 2A): biochemical pActivity 4.5
- FFP: biochemical pActivity 4.84
- ADORA1 (adenosine A1 receptor): cellular pActivity 4.99
- FBXO3 (F-box protein 3): biochemical pActivity 4.75
